Organism: Mus musculus (genes given as human orthologs)
Source: Harmonizome dataset MPO Gene-Phenotype Associations
Set type: phenotype
Association: gene-phenotype associations from phenotyping studies of knockout mice
Measurement: association by various assays depending on phenotype

Genes (9):
LYST TGFB2 LMX1B MITF LGR4 FOXF2 TYRP1 FOXC2 FOXC1

Gene set: abnormal iris stroma morphology
any structural anomaly of the lamellated vascular connective tissue of the iris (Mammalian Phenotype Ontology, MP_0005208)
Link: http://www.informatics.jax.org/searches/Phat.cgi?id=MP:0005208
